Organism: Mus musculus
Source: CellMarker 2.0
Tissue: Bone marrow
Condition: normal

Marker genes (2):
- CD8: experiment (PMID 34435359)
- Cd8a (CD8 subunit alpha): experiment (PMID 34795279)

Cell type: CD8+ T cell, Bone marrow
Cell Ontology: CL:0000625
Papers: LncRNA00492 is required for marginal zone B-cell development. Immunology 2021 (PMID 34435359) | Follicular T cells are clonally and transcriptionally distinct in B cell-driven mouse autoimmune disease. Nature communications 2021 (PMID 34795279)
